Factor: TP63 (tumor protein p63)
Organism: Homo sapiens
Source: GTRD 20.06 (part 10 of 11)
Method: at least one ChIP-seq meta-cluster of the factor in the promoter, -1000 to +100 bp from the transcription start site

Bound genes, continued:
SPSB3, SPSB4, SPTA1, SPTAN1, SPTB, SPTBN1, SPTBN2, SPTBN4, SPTBN5, SPTLC1, SPTLC2, SPTSSA, SPTSSB, SPTY2D1, SPX, SPZ1, SQLE, SQLE-DT, SQOR, SQSTM1, SQSTM1P1, SRA1, SRBD1, SRC, SRCAP,
SRCAP-AS1, SRCIN1, SRD5A1, SRD5A2, SRD5A3-AS1, SREBF1, SREBF2, SREK1, SREK1IP1, SRF, SRFBP1, SRGAP1, SRGAP3, SRGAP3-AS3, SRI, SRL, SRM, SRMS, SRP14, SRP14-DT, SRP14P3, SRP19, SRP54, SRP68, SRP68P2,
SRP68P3, SRP72, SRP72P2, SRP9, SRPK1, SRPK2, SRPK3, SRPRA, SRPRB, SRPX, SRPX2, SRR, SRRD, SRRM1, SRRM1P1, SRRM2, SRRM2-AS1, SRRM3, SRRM4, SRRM5, SRRT, SRSF1, SRSF10, SRSF11, SRSF2,
SRSF3, SRSF4, SRSF5, SRSF6, SRSF7, SRSF8, SRSF9, SRXN1, SS18, SS18L1, SS18L2, SSB, SSBL5P, SSBP1, SSBP2, SSBP3, SSBP3-AS1, SSBP3P5, SSBP4, SSC4D, SSC5D, SSH1, SSH2, SSH3, SSNA1,
SSPN, SSPN-AS1, SSPOP, SSR1, SSR1P1, SSR2, SSR3, SSR4, SSR4P1, SSRP1, SSTR1, SSTR3, SSTR5, SSTR5-AS1, SSU72, SSU72-AS1, SSUH2, SSX2IP, SSX5, ST13, ST13P12, ST13P17, ST13P4, ST14, ST18,
ST20, ST20-MTHFS, ST3GAL1, ST3GAL2, ST3GAL3, ST3GAL3-AS1, ST3GAL4, ST3GAL5, ST3GAL6, ST6GAL1, ST6GAL2, ST6GALNAC1, ST6GALNAC2, ST6GALNAC3, ST6GALNAC4, ST6GALNAC6, ST6GALNAC6-1, ST7-OT4, ST7L, ST8SIA1, ST8SIA2, ST8SIA4, ST8SIA5, ST8SIA5-DT, ST8SIA6,
STAB1, STAB2, STAC, STAC2, STAG1, STAG1-DT, STAG2, STAG3, STAG3L4, STAG3L5P, STAM, STAM-DT, STAM2, STAMBP, STAMBPL1, STAP2, STAR, STARD10, STARD13, STARD13-AS, STARD3, STARD3NL, STARD4, STARD4-AS1, STARD5,
STARD6, STARD7, STARD8, STARD9, STAT1, STAT2, STAT3, STAT4, STAT4-AS1, STAT5A, STAT5B, STAT6, STATH, STAU1, STAU2, STAU2-AS1, STBD1, STC2, STEAP1, STEAP2, STEAP2-AS1, STEAP3, STEAP4, STIL, STIM1,
STIM1-AS1, STIM2, STIM2-AS1, STIMATE, STIMATE-MUSTN1, STING1, STIP1, STK10, STK11, STK11IP, STK16, STK17A, STK17B, STK24, STK25, STK26, STK3, STK31, STK32A, STK32B, STK32C, STK33, STK35, STK36, STK38,
STK38L, STK4, STK4-DT, STK40, STKLD1, STMN1, STMN3, STMP1, STN1, STOM, STOML1, STOML2, STON1-GTF2A1L, STON2, STOX1, STOX2, STPG1, STPG3, STPG3-AS1, STRA6, STRADA, STRADB, STRBP, STRC, STRIP1,
STRN, STRN3, STRN4, STT3A, STT3A-AS1, STT3B, STUB1, STUB1-DT, STUM, STX10, STX11, STX12, STX16, STX16-NPEPL1, STX17, STX18, STX18-AS1, STX18P1, STX1A, STX1B, STX2, STX3, STX4, STX5, STX5-DT,
STX6, STX7, STX8, STXBP1, STXBP2, STXBP3, STXBP4, STXBP5, STXBP5-AS1, STXBP5L, STXBP6, STYK1, STYX, STYXL1, SUB1, SUCLA2, SUCLA2-AS1, SUCLG1, SUCLG2, SUCLG2-DT, SUCO, SUDS3, SUFU, SUGCT, SUGP1,
SUGP2, SUGT1, SUGT1-DT, SUGT1P1, SUGT1P3, SUGT1P4-STRA6LP, SUGT1P4-STRA6LP-CCDC180, SULF1, SULF2, SULT1A1, SULT1A2, SULT1B1, SULT1C4, SULT1D1P2, SULT1E1, SULT2A1, SULT2B1, SULT4A1, SULT6B1, SUMF2, SUMO1, SUMO2, SUMO3, SUN1, SUN2,
SUN3, SUOX, SUPT16H, SUPT20H, SUPT3H, SUPT4H1, SUPT5H, SUPT6H, SUPT7L, SUPV3L1, SURF1, SURF2, SURF4, SURF6, SUSD1, SUSD2, SUSD3, SUSD4, SUSD5, SUSD6, SUV39H1, SUV39H2, SUZ12, SV2A, SV2B,
SV2C, SVBP, SVIL, SVIL-AS1, SVIP, SVOP, SVOPL, SWAP70, SWI5, SWSAP1, SWT1, SYAP1, SYBU, SYCE1, SYCE1L, SYCE2, SYCE3, SYCN, SYCP2, SYCP2L, SYCP3, SYDE1, SYDE2, SYF2P2, SYK,
SYMPK, SYN1, SYN2, SYN3, SYNC, SYNCRIP, SYNCRIPP1, SYNDIG1, SYNE1, SYNE2, SYNE3, SYNE3-AS1, SYNE4, SYNGAP1, SYNGR1, SYNGR2, SYNGR3, SYNGR4, SYNJ1, SYNJ2, SYNM, SYNPO, SYNPO2, SYNPO2L, SYNPO2L-AS1,
SYNPR, SYNRG, SYP, SYPL1, SYS1, SYS1-DBNDD2, SYSRN, SYT1, SYT10, SYT12, SYT13, SYT14, SYT15, SYT16, SYT17, SYT2, SYT3, SYT5, SYT6, SYT7, SYT8, SYT9, SYT9-AS1, SYTL1, SYTL2,
SYTL4, SYVN1, SZRD1, SZT2, SZT2-AS1, TAAR3P, TAB1, TAB2, TAB3, TAC1, TAC3, TACC1, TACC2, TACC3, TACO1, TACR1, TACR2, TACSTD2, TADA1, TADA2A, TADA2B, TADA3, TAF1, TAF10, TAF12,
TAF13, TAF15, TAF1A, TAF1A-AS1, TAF1B, TAF1C, TAF1D, TAF2, TAF3, TAF4, TAF4B, TAF5, TAF5L, TAF5LP1, TAF6, TAF6L, TAF7L, TAF8, TAF9, TAFA2, TAFA4, TAFA5, TAFAZZIN, TAGAP-AS1, TAGLN,
TAGLN2, TAGLN3, TALDO1, TAMALIN, TAMM41, TANAR, TANC1, TANC2, TANGO2, TANGO6, TANK, TAOK1, TAOK2, TAOK3, TAP1, TAP2, TAPBP, TAPBPL, TAPT1, TAPT1-AS1, TARBP1, TARBP2, TARDBP, TARID, TARS1,
TARS2, TARS3, TAS1R1, TAS1R3, TAS2R1, TAS2R12P, TAS2R18P, TAS2R19, TAS2R30, TAS2R41, TAS2R63P, TASOR, TASOR2, TAT, TAT-AS1, TATDN1, TATDN2, TATDN3, TAX1BP1, TAX1BP1-AS1, TAX1BP3, TBC1D1, TBC1D10A, TBC1D10B, TBC1D10C,
TBC1D12, TBC1D13, TBC1D14, TBC1D15, TBC1D16, TBC1D17, TBC1D19, TBC1D2, TBC1D20, TBC1D22A, TBC1D22B, TBC1D23, TBC1D24, TBC1D25, TBC1D29P, TBC1D2B, TBC1D30, TBC1D31, TBC1D32, TBC1D3H, TBC1D3JP, TBC1D3P1-DHX40P1, TBC1D3P5, TBC1D3P6, TBC1D4,
TBC1D5, TBC1D8, TBC1D8-AS1, TBC1D8B, TBC1D9, TBC1D9B, TBCA, TBCB, TBCCD1, TBCD, TBCEL, TBCK, TBILA, TBK1, TBKBP1, TBL1X, TBL1XR1, TBL2, TBL3, TBP, TBPL1, TBPL2, TBR1, TBX1, TBX10,
TBX15, TBX18, TBX18-AS1, TBX19, TBX2, TBX20, TBX21, TBX3, TBX3-AS1, TBX4, TBX5, TBX5-AS1, TBX6, TBXA2R, TBXAS1, TBXT, TC2N, TCAF1, TCAIM, TCAM1P, TCAP, TCEA1, TCEA2, TCEA3, TCEAL3,
TCEAL4, TCEAL4P1, TCEANC, TCEANC2, TCERG1, TCERG1L, TCERG1P1, TCERG1P2, TCF12, TCF15, TCF19, TCF24, TCF25, TCF3, TCF4, TCF4-AS1, TCF7, TCF7L1, TCF7L1-IT1, TCF7L2, TCFL5, TCHP, TCIM, TCIRG1, TCL1A,
TCN1, TCN2, TCOF1, TCP1, TCP11, TCP11L1, TCP11L2, TCTA, TCTN1, TCTN2, TCTN3, TDG, TDH, TDH-AS1, TDP1, TDP2, TDRD1, TDRD10, TDRD12, TDRD15, TDRD3, TDRD6, TDRD6-AS1, TDRD7, TDRD9,
TDRG1, TDRKH, TDRKH-AS1, TDRP, TEAD1, TEAD2, TEAD3, TEAD4, TEC, TECPR1, TECPR2, TECR, TEDC1, TEDC2, TEDC2-AS1, TEF, TEFM, TEK, TEKT1, TEKT2, TEKT3, TEKT4, TEKTIP1, TEKTL1, TELO2,
TEN1, TEN1-CDK3, TENM2, TENM3, TENM4, TENM4-AS1, TENT2, TENT4A, TENT4B, TENT5A, TENT5B, TENT5C-DT, TEP1, TEPSIN, TERB2, TERF1, TERF2, TERT, TES, TESC, TESK1, TESK2, TESMIN, TET2, TET3,
TEX10, TEX101, TEX12, TEX14, TEX14BP, TEX15, TEX19, TEX2, TEX22, TEX26, TEX26-AS1, TEX26-AS2, TEX261, TEX264, TEX29, TEX30, TEX36-AS1, TEX38, TEX41, TEX46, TEX48, TEX54, TEX55, TEX9, TF,
TFAM, TFAP2A, TFAP2C, TFAP2E, TFAP2E-AS1, TFAP4, TFB1M, TFB2M, TFCP2, TFCP2L1, TFDP1, TFDP2, TFE3, TFEB, TFEC, TFF3, TFG, TFIP11, TFIP11-DT, TFPI, TFPI2, TFPT, TFR2, TFRC, TG,
TGDS, TGFA, TGFA-IT1, TGFB1, TGFB1I1, TGFB2, TGFB3, TGFBI, TGFBR1, TGFBR2, TGFBR3, TGFBR3L, TGFBRAP1, TGIF1, TGIF2, TGIF2-RAB5IF, TGILR, TGM1, TGM2, TGM4, TGM5, TGM6, TGS1, TH, TH2LCRR,
THADA, THAP1, THAP10, THAP11, THAP12, THAP12P3, THAP2, THAP3, THAP4, THAP5, THAP6, THAP7, THAP7-AS1, THAP8, THAP9, THAP9-AS1, THBD, THBS1, THBS2, THBS3, THBS3-AS1, THBS4, THBS4-AS1, THEM4, THEM5,
THEM6, THEMIS2, THG1L, THNSL1, THNSL2, THOC1, THOC2, THOC3, THOC5, THOC6, THOC7, THOP1, THPO, THRA, THRAP3, THRB, THRIL, THRSP, THSD1, THSD4, THSD7A, THTPA, THUMPD1, THUMPD2, THUMPD3,
THUMPD3-AS1, THY1, THYN1, TIA1, TIAF1, TIAL1, TIAM1, TIAM1-AS1, TIAM2, TICAM1, TICAM2, TICRR, TIE1, TIFA, TIFAB-AS1, TIGAR, TIGD1, TIGD2, TIGD3, TIGD4, TIGD5, TIGD6, TIGD7, TIGIT, TILRLS,
TIMCC, TIMELESS, TIMM10, TIMM10B, TIMM13, TIMM17A, TIMM17B, TIMM21, TIMM22, TIMM23, TIMM23B, TIMM29, TIMM44, TIMM50, TIMM8A, TIMM8B, TIMM9, TIMMDC1, TIMP1, TIMP2, TIMP3, TIMP4, TINAGL1, TINCR, TINF2,
TIPARP, TIPE1, TIPIN, TIPRL, TIRAP, TIRAP-AS1, TJAP1, TJP1, TJP2, TJP3, TK1, TK2, TKFC, TKT, TKTL1, TKTL2, TLCD1, TLCD2, TLCD3A, TLCD3B, TLCD4, TLCD4-RWDD3, TLCD5, TLDC2, TLE1,
TLE1-DT, TLE2, TLE3, TLE4, TLE5, TLE6, TLK1, TLK2, TLL2, TLN1, TLN2, TLN2-AS2, TLNRD1, TLR1, TLR10, TLR3, TLR4, TLR5, TLR6, TLX1, TLX1NB, TLX2, TLX3, TM2D1, TM2D2,
TM2D3, TM4SF1, TM4SF1-AS1, TM4SF18, TM4SF19, TM4SF19-AS1, TM4SF4, TM4SF5, TM6SF1, TM6SF2, TM7SF2, TM7SF3, TM9SF1, TM9SF2, TM9SF3, TM9SF4, TMA16, TMA7, TMA7B, TMBIM1, TMBIM4, TMBIM6, TMBIM7P, TMC1, TMC2,
TMC4, TMC5, TMC6, TMC8, TMCC1, TMCC1-DT, TMCC2, TMCC3, TMCO1, TMCO4, TMCO5A, TMCO6, TMED1, TMED10, TMED2, TMED4, TMED5, TMED6, TMED7, TMED7-TICAM2, TMED8, TMED9, TMEFF1, TMEFF2, TMEM100,
TMEM101, TMEM102, TMEM105, TMEM106A, TMEM106B, TMEM106C, TMEM107, TMEM108, TMEM109, TMEM109-DT, TMEM11, TMEM11-DT, TMEM114, TMEM115, TMEM116, TMEM117, TMEM119, TMEM120A, TMEM120B, TMEM121, TMEM121B, TMEM123, TMEM123-DT, TMEM125, TMEM126A,
TMEM126B, TMEM127, TMEM128, TMEM129, TMEM130, TMEM131, TMEM131L, TMEM132A, TMEM132B, TMEM132D-AS1, TMEM132E, TMEM132E-DT, TMEM134, TMEM135, TMEM138, TMEM140, TMEM141, TMEM143, TMEM144, TMEM145, TMEM147, TMEM147-AS1, TMEM14A, TMEM14B, TMEM14B-DT,
TMEM14C, TMEM150A, TMEM150B, TMEM150C, TMEM151B, TMEM154, TMEM158, TMEM160, TMEM161A, TMEM161B, TMEM161B-DT, TMEM163, TMEM164, TMEM165, TMEM167A, TMEM167B, TMEM167B-DT, TMEM168, TMEM169, TMEM17, TMEM170A, TMEM170B, TMEM171, TMEM175, TMEM176A,
TMEM176B, TMEM177, TMEM178A, TMEM178B, TMEM179, TMEM179B, TMEM18, TMEM18-DT, TMEM181, TMEM182, TMEM183A, TMEM183AP4, TMEM183AP6, TMEM183BP, TMEM184A, TMEM184B, TMEM184B-AS1, TMEM184C, TMEM185B, TMEM186, TMEM187, TMEM190, TMEM191A, TMEM191B, TMEM191C,
TMEM192, TMEM198, TMEM198B, TMEM200A, TMEM200B, TMEM200C, TMEM201, TMEM203, TMEM204, TMEM205, TMEM208, TMEM209, TMEM210, TMEM213, TMEM214, TMEM215, TMEM216, TMEM217, TMEM218, TMEM219, TMEM220, TMEM220-AS1, TMEM221, TMEM222, TMEM223,
TMEM225B, TMEM229A, TMEM229B, TMEM230, TMEM231, TMEM232, TMEM233, TMEM234, TMEM235, TMEM237, TMEM238, TMEM238L, TMEM239, TMEM240, TMEM242, TMEM243, TMEM244, TMEM245, TMEM246-AS1, TMEM248, TMEM25, TMEM250, TMEM253, TMEM254, TMEM255A,
TMEM255B, TMEM256, TMEM258, TMEM259, TMEM26, TMEM26-AS1, TMEM260, TMEM263, TMEM263-DT, TMEM265, TMEM266, TMEM267, TMEM269, TMEM271, TMEM273, TMEM277P, TMEM278, TMEM30A-DT, TMEM33, TMEM35A, TMEM37, TMEM38A, TMEM38B, TMEM39A, TMEM39B,
TMEM40, TMEM41A, TMEM41B, TMEM42, TMEM43, TMEM44, TMEM45A, TMEM45B, TMEM50A, TMEM50B, TMEM51, TMEM51-AS1, TMEM52, TMEM52B, TMEM53, TMEM54, TMEM59, TMEM59L, TMEM60, TMEM61, TMEM62, TMEM63A, TMEM63B, TMEM63C, TMEM64,
TMEM67, TMEM68, TMEM69, TMEM70, TMEM71, TMEM72, TMEM72-AS1, TMEM74, TMEM74B, TMEM79, TMEM80, TMEM81, TMEM82, TMEM86A, TMEM86B, TMEM87A, TMEM87B, TMEM88, TMEM89, TMEM8B, TMEM9, TMEM91, TMEM92, TMEM94, TMEM95,
TMEM97, TMEM98, TMEM9B, TMF1, TMIE, TMIGD3, TMLHE, TMOD1, TMOD3, TMOD4, TMPO, TMPO-AS1, TMPOP2, TMPPE, TMPRSS11E, TMPRSS11F, TMPRSS12, TMPRSS13, TMPRSS3, TMPRSS4, TMPRSS6, TMPRSS9, TMSB10, TMSB15B, TMSB4X,
TMSB4XP3, TMSB4XP4, TMT1A, TMT1B, TMTC1, TMTC2, TMTC3, TMTC4, TMUB2, TMX2, TMX2-CTNND1, TMX3, TMX4, TNC, TNFAIP1, TNFAIP2, TNFAIP3, TNFAIP8, TNFRSF10A, TNFRSF10A-DT, TNFRSF10B, TNFRSF10B-AS1, TNFRSF10C, TNFRSF10D, TNFRSF11A,
TNFRSF11B, TNFRSF12A, TNFRSF13B, TNFRSF13C, TNFRSF14, TNFRSF18, TNFRSF19, TNFRSF1A, TNFRSF1B, TNFRSF21, TNFRSF25, TNFRSF4, TNFRSF6B, TNFRSF8, TNFRSF9, TNFSF10, TNFSF12, TNFSF12-TNFSF13, TNFSF13, TNFSF14, TNFSF18, TNFSF4, TNFSF9, TNIK, TNIP1,
TNIP2, TNK1, TNK2, TNKS, TNKS2, TNKS2-DT, TNN, TNNC2, TNNI1, TNNI2, TNNI3, TNNT1, TNNT2, TNNT3, TNP2, TNPO1, TNPO2, TNPO3, TNRC18, TNRC6A, TNRC6B, TNRC6C, TNRC6C-AS1, TNS1, TNS2,
TNS2-AS1, TNS3, TNS4, TNXB, TOB1, TOB1-AS1, TOB2, TOE1, TOGARAM1, TOGARAM2, TOLLIP, TOLLIP-DT, TOM1, TOM1L1, TOM1L2, TOMM20, TOMM20L, TOMM20P3, TOMM22, TOMM34, TOMM40, TOMM5, TOMM7, TONSL, TOP1,
TOP1MT, TOP2A, TOP2B, TOP3A, TOP3B, TOP6BL, TOPAZ1, TOPORS, TOR1A, TOR1AIP1, TOR1B, TOR2A, TOR3A, TOR4A, TOX, TOX-DT, TOX2, TOX4, TOX4P1, TP53, TP53AIP1, TP53BP1, TP53BP2, TP53I11, TP53I13,
TP53I3, TP53INP1, TP53INP2, TP53RK, TP53TG1, TP53TG3GP, TP53TG5, TP63, TP73, TP73-AS2, TPBG, TPBGL, TPCN1, TPCN2, TPD52, TPD52L1, TPD52L2, TPGS1, TPGS2, TPH2, TPI1, TPI1P2, TPK1, TPM1, TPM2,
TPM3, TPM3P9, TPM4, TPMT, TPO, TPP1, TPP2, TPPP, TPPP3, TPR, TPRA1, TPRG1, TPRG1L, TPRKB, TPRKBP1, TPRN, TPRX1, TPRXL, TPSG1, TPSP1, TPST1, TPST2, TPT1, TPTE, TPTE2P7,
TPTEP1, TRA2A, TRA2B, TRABD, TRABD-AS1, TRABD2B, TRAC, TRADD, TRAF1, TRAF2, TRAF3, TRAF3IP2, TRAF3IP2-AS1, TRAF4, TRAF5, TRAF6, TRAF7, TRAFD1, TRAIP, TRAJ17, TRAJ18, TRAJ19, TRAJ21, TRAJ23, TRAJ24,
TRAJ28, TRAJ31, TRAJ38, TRAJ4, TRAJ42, TRAJ43, TRAJ46, TRAJ47, TRAJ7, TRAK1, TRAK2, TRAM1, TRAM1L1, TRAM2, TRAM2-AS1, TRANK1, TRAP1, TRAPPC1, TRAPPC10, TRAPPC11, TRAPPC12, TRAPPC13, TRAPPC14, TRAPPC2, TRAPPC2B,
TRAPPC2L, TRAPPC3, TRAPPC4, TRAPPC5, TRAPPC6A, TRAPPC6B, TRAPPC8, TRAPPC9, TRARG1, TRAV22, TRAV26-1, TRAV30, TRAV31, TRAV32, TRAV36DV7, TRAV7, TRBC2, TRBJ2-3, TRBJ2-4, TRBJ2-5, TRBJ2-6, TRBJ2-7, TRBV11-1, TRBV13, TRBV14,
TRBV18, TRBV20-1, TRBV20OR9-2, TRBV25-1, TRBV3-1, TRBV5-3, TRBV5-7, TRBV6-5, TRBV6-8, TRBV7-4, TRBV7-6, TRCG1P, TRCR1, TRDMT1, TREH, TREM2, TREML1, TRERF1, TREX1, TREX2, TRG-AS1, TRGJ1, TRGJP1, TRGJP2, TRGV1,
TRGV5P, TRGV7, TRGV9, TRGVB, TRH, TRHDE, TRIAP1, TRIB1, TRIB2, TRIB3, TRIDDENT, TRIM11, TRIM11-AS1, TRIM13, TRIM14, TRIM16L, TRIM17, TRIM2, TRIM22, TRIM23, TRIM24, TRIM25, TRIM26, TRIM26BP, TRIM27,
TRIM28, TRIM29, TRIM3, TRIM31, TRIM32, TRIM33, TRIM35, TRIM36, TRIM37, TRIM39, TRIM4, TRIM40, TRIM41, TRIM44, TRIM45, TRIM46, TRIM47, TRIM5, TRIM50, TRIM52, TRIM55, TRIM56, TRIM58, TRIM59, TRIM59-IFT80,
TRIM6, TRIM6-TRIM34, TRIM60, TRIM61, TRIM62, TRIM63, TRIM64B, TRIM64C, TRIM65, TRIM66, TRIM67, TRIM68, TRIM69, TRIM7, TRIM71, TRIM73, TRIM8, TRIM9, TRIML1, TRIML2, TRIO, TRIOBP, TRIP10, TRIP11, TRIP12,
TRIP13, TRIP4, TRIP6, TRIQK, TRIR, TRIT1, TRMO, TRMT1, TRMT10A, TRMT10B, TRMT10C, TRMT11, TRMT112, TRMT13, TRMT1L, TRMT2A, TRMT2B, TRMT44, TRMT5, TRMT6, TRMT61A, TRMT61B, TRMT9B, TRMU, TRNAU1AP,
TRNP1, TRNT1, TRO, TROAP, TRPA1, TRPC1, TRPC2, TRPC3, TRPC4, TRPC4AP, TRPC5OS, TRPC6, TRPC6P5, TRPC6P7, TRPC7, TRPM1, TRPM2, TRPM3, TRPM4, TRPM6, TRPM7, TRPM8, TRPT1, TRPV1, TRPV2,
TRPV3, TRPV4, TRPV5, TRPV6, TRRAP, TRUB1, TRUB2, TSACC, TSC1, TSC2, TSC22D1, TSC22D1-AS1, TSC22D2, TSC22D3, TSC22D4, TSEN15, TSEN2, TSEN34, TSEN54, TSFM, TSG101, TSGA10, TSHR, TSHZ1, TSHZ2,
TSHZ3, TSKU, TSKU-AS1, TSLIG1, TSLIG2, TSLIG3B, TSLIG3C, TSN, TSNARE1, TSNAX, TSNAX-DISC1, TSNAX-DT, TSNAXIP1, TSPAN1, TSPAN10, TSPAN11, TSPAN12, TSPAN14, TSPAN15, TSPAN16, TSPAN17, TSPAN18, TSPAN19, TSPAN2, TSPAN3,
TSPAN31, TSPAN32, TSPAN33, TSPAN4, TSPAN5, TSPAN6, TSPAN7, TSPAN9, TSPAN9-IT1, TSPEAR, TSPEAR-AS1, TSPO, TSPO2, TSPOAP1, TSPOAP1-AS1, TSPY12P, TSPY15P, TSPY26P, TSPYL1, TSPYL2, TSPYL5, TSR1, TSR2, TSR3, TSSC4,
TSSK2, TSSK3, TSSK5P, TSSK6, TST, TSTD1, TSTD2, TTBK1, TTBK2, TTC1, TTC12, TTC12-DT, TTC13, TTC14, TTC14-DT, TTC16, TTC17, TTC19, TTC21A, TTC21B, TTC22, TTC23, TTC23-AS1, TTC23L, TTC23L-AS1,
TTC24, TTC28, TTC28-AS1, TTC29, TTC3, TTC31, TTC32, TTC33, TTC34, TTC36-AS1, TTC38, TTC39A, TTC39A-AS1, TTC39B, TTC39C, TTC39C-AS1, TTC4, TTC41P, TTC6, TTC7A, TTC7B, TTC7B-AS2, TTC8, TTC9, TTC9-DT,
TTC9B, TTC9C, TTF2, TTI1, TTI2, TTK, TTL, TTLL1, TTLL1-AS1, TTLL10, TTLL10-AS1, TTLL11, TTLL11-IT1, TTLL12, TTLL13, TTLL3, TTLL4, TTLL5, TTLL6, TTLL7, TTLL7-IT1, TTLL8, TTLL9, TTN, TTPA,
TTPAL, TTR, TTTY14, TTYH1, TTYH2, TTYH3, TUB, TUB-AS1, TUBA1B, TUBA1C, TUBA3C, TUBA3D, TUBA3FP, TUBA3GP, TUBA4A, TUBAL3, TUBAP10, TUBB, TUBB1, TUBB2A, TUBB2B, TUBB2BP1, TUBB3, TUBB3P1, TUBB4A,
TUBB4B, TUBB6, TUBB8, TUBB8P1, TUBB8P4, TUBB8P5, TUBBP11, TUBE1, TUBG1, TUBG1P, TUBG2, TUBGCP2, TUBGCP3, TUBGCP4, TUBGCP5, TUBGCP6, TUFM, TUFT1, TUG1, TULP1, TULP2, TULP3, TULP4, TUNAR, TUSC1,
TUSC2, TUSC3, TUT1, TUT4, TUT7, TVP23A, TVP23B, TVP23C, TVP23C-CDRT4, TVP23CP1, TWF2, TWF2-DT, TWIST1, TWIST2, TWNK, TWSG1, TWSG1-DT, TXK, TXLNA, TXLNB, TXLNG, TXLNGY, TXN, TXN2, TXNDC11,
TXNDC12, TXNDC15, TXNDC16, TXNDC17, TXNDC5, TXNDC8, TXNDC9, TXNIP, TXNL1, TXNL4A, TXNL4B, TXNRD1, TXNRD1-AS1, TXNRD2, TXNRD3, TXNRD3NB, TYK2, TYMP, TYMS, TYR, TYRO3, TYROBP, TYSND1, TYW1, TYW1B,
TYW3, TYW5, TZMP1, U2AF1L4, U2AF2, U2SURP, U2SURP-AS1, U3, U47924.1, U47924.2, U62317.2, U7, U73169.1, U8, UACA, UAP1, UAP1L1, UBA1, UBA2, UBA3, UBA5, UBA52, UBA52P9, UBA6, UBA6-DT,
UBA7, UBAC1, UBAC2, UBAC2-AS1, UBALD1, UBALD2, UBAP1, UBAP2, UBAP2L, UBASH3B, UBB, UBC, UBE2A, UBE2B, UBE2C, UBE2D1, UBE2D2, UBE2D3, UBE2D4, UBE2E1, UBE2E2, UBE2E2-DT, UBE2E3, UBE2F, UBE2F-SCLY,
UBE2G1, UBE2G2, UBE2H, UBE2I, UBE2I-AS1, UBE2J1, UBE2J2, UBE2K, UBE2L3, UBE2L5, UBE2L6, UBE2M, UBE2N, UBE2O, UBE2Q1, UBE2Q1-AS1, UBE2Q2, UBE2Q2P1, UBE2R2, UBE2S, UBE2T, UBE2V1, UBE2V1P4, UBE2V1P5, UBE2V2,
UBE2W, UBE2WP1, UBE2Z, UBE3A, UBE3B, UBE3C, UBE4A, UBE4B, UBFD1, UBIAD1, UBL4A, UBL7, UBN1, UBN2, UBP1, UBQLN1, UBQLN1-AS1, UBQLN2, UBQLN4, UBR1, UBR2, UBR3, UBR4, UBR5, UBR7,
UBTD1, UBTD2, UBTF, UBTFL7, UBXN1, UBXN11, UBXN2A, UBXN2B, UBXN4, UBXN6, UBXN7, UBXN8, UCA1, UCHL1, UCHL1-DT, UCHL3, UCHL5, UCK1, UCK2, UCKL1, UCKL1-AS1, UCMA, UCN, UCN2, UCP2,
UCP3, UEVLD, UFD1, UFD1-AS1, UFL1, UFM1, UFSP1, UFSP2, UGCG, UGDH, UGDH-AS1, UGGT1, UGGT2, UGP2, UGT1A5, UGT1A6, UGT1A7, UGT2A1, UGT2A3P7, UGT2B15, UGT2B17, UGT2B7, UGT3A2, UGT8, UHMK1,
UHRF1, UHRF2, UICLM, UIMC1, ULBP1, ULBP2, ULBP3, ULK1, ULK2, ULK3, ULK4, UMAD1, UMODL1, UMPS, UNC119, UNC119B, UNC13A, UNC13B, UNC13D, UNC45A, UNC50, UNC5A, UNC5B, UNC5B-AS1, UNC5C,
UNC5CL, UNC5D, UNC79, UNC80, UNC93A, UNC93B1, UNG, UNKL, UNKL-AS1, UPB1, UPF1, UPF2, UPF3A, UPK1A, UPK1B, UPK2, UPK3A, UPK3B, UPP1, UPP2, UQCC1, UQCC2, UQCC3, UQCC4, UQCC5,
UQCC6, UQCR10, UQCR11, UQCRB, UQCRBP2, UQCRC1, UQCRC2, UQCRFS1-DT, UQCRH, UQCRHL, UQCRQ, URAHP, URB1, URB2, URGCP, URGCP-MRPS24, URI1, URM1, UROC1, UROD, UROS, USB1, USE1, USF2, USF3,
USH1C, USH1G, USH2A-AS2, USHBP1, USO1, USP1, USP10, USP11, USP12, USP13, USP14, USP15, USP17L24, USP17L7, USP18, USP19, USP2, USP2-AS1, USP20, USP21, USP22, USP24, USP25, USP27X, USP27X-DT,
USP28, USP29, USP3, USP3-AS1, USP30, USP31, USP32, USP32P1, USP33, USP34, USP34-DT, USP35, USP36, USP37, USP38, USP38-DT, USP39, USP4, USP40, USP41P, USP42, USP43, USP44, USP46, USP46-DT,
USP47, USP48, USP49, USP5, USP53, USP54, USP6, USP6NL, USP6NL-AS1, USP7, USP7-AS1, USP8, USP8P1, USP9X, USPL1, UST, UTF1, UTP11, UTP14A, UTP14C, UTP15, UTP18, UTP20, UTP23, UTP3,
UTP4, UTP6, UTRN, UTS2B, UVRAG, UVSSA, UXS1, UXT-AS1, VAC14, VAMP1, VAMP2, VAMP3, VAMP4, VAMP5, VAMP7, VAMP8, VANGL1, VANGL2, VAPA, VAPB, VARS1, VARS2, VASH1, VASH2, VASN,
VASP, VAT1, VAT1L, Vault-3, VAV1, VAV2, VAV3, VAX2, VBP1, VCAM1, VCAN, VCF1, VCF2, VCL, VCP, VCPIP1, VCPKMT, VDAC1, VDAC2, VDAC3, VDR, VEGFA, VEGFB, VENTX, VEPH1,
VESTAR, VEZF1, VEZT, VEZTP1, VGF, VGLL1, VGLL3, VGLL4, VHL, VHRT, VIL1, VILL, VIM, VIM-AS1, VIPAS39, VIPR1, VIPR2, VIRMA, VIRMA-DT, VIT, VKORC1, VKORC1L1, VLDLR, VLDLR-AS1, VMA12,
VMA21, VMA22, VMAC, VMP1, VN1R106P, VN1R11P, VN1R28P, VN1R38P, VN1R5, VN1R54P, VN1R6P, VN1R71P, VN1R87P, VN1R90P, VOPP1, VPS11, VPS13A, VPS13A-AS1, VPS13B, VPS13B-DT, VPS13C, VPS13D, VPS16, VPS18, VPS25,
VPS26A, VPS26B, VPS26BP1, VPS26C, VPS28, VPS29, VPS33A, VPS33B, VPS33B-DT, VPS35, VPS35L, VPS36, VPS37A, VPS37B, VPS37C, VPS37D, VPS39, VPS41, VPS45, VPS4A, VPS4B, VPS50, VPS51, VPS51P10, VPS51P16,
VPS51P18, VPS52, VPS53, VPS54, VPS72, VPS8, VPS9D1, VPS9D1-AS1, VRK1, VRK2, VRK3, VRTN, VSIG1, VSIG10, VSIG10L, VSIG2, VSIR, VSNL1, VSTM2A, VSTM2B, VSTM2B-DT, VSTM2L, VSTM4, VSTM5, VSX1,
VTA1, VTCN1, VTI1A, VTI1B, VTN, VTRNA1-1, VTRNA1-3, VTRNA2-1, VWA1, VWA3A, VWA3B, VWA5B2, VWA7, VWA8, VWA8-AS1, VWC2, VWC2L, VWCE, VWDE, VWF, VXN, WAC, WAPL, WAPL-DT, WARS1,
WARS2, WARS2-AS1, WAS, WASF1, WASF2, WASF3, WASH3P, WASHC2A, WASHC2C, WASHC2FP, WASHC3, WASHC4, WASHC5, WASL, WASL-DT, WBP1, WBP2, WBP2NL, WBP4, WDCP, WDFY1, WDFY2, WDFY3, WDFY3-AS2, WDFY4,
WDHD1, WDPCP, WDR1, WDR11, WDR11-DT, WDR12, WDR13, WDR17, WDR18, WDR19, WDR20, WDR24, WDR25, WDR26, WDR27, WDR3, WDR31, WDR33, WDR35, WDR35-DT, WDR36, WDR37, WDR38, WDR4, WDR41,
WDR43, WDR44, WDR45, WDR45B, WDR46, WDR47, WDR48, WDR5, WDR53, WDR54, WDR55, WDR59, WDR5B, WDR5B-DT, WDR6, WDR62, WDR64, WDR7, WDR70, WDR72, WDR73, WDR74, WDR75, WDR76, WDR77,
WDR81, WDR82, WDR83, WDR83OS, WDR86, WDR86-AS1, WDR87, WDR87BP, WDR89, WDR90, WDR91, WDR97, WDSUB1, WDTC1, WEE1, WEE2-AS1, WFDC1, WFDC12, WFDC2, WFDC3, WFDC5, WFIKKN1, WFIKKN2, WFS1, WHR1,
WHRN, WHSC1L2P, WIF1, WIPF1, WIPF1-AS1, WIPF2, WIPF3, WIPI1, WIPI2, WIZ, WNK1, WNK2, WNK3, WNK4, WNT1, WNT10A, WNT10B, WNT11, WNT16, WNT2, WNT2B, WNT3, WNT4, WNT5A, WNT5A-AS1,
WNT5B, WNT6, WNT7A, WNT7B, WNT9A, WNT9B, WRAP53, WRAP73, WRN, WRNIP1, WSB1, WSB2, WSCD1, WSCD2, WT1, WT1-AS, WTAP, WTAPP1, WTIP, WWC1, WWC2, WWC2-AS2, WWC3, WWOX, WWP1,
WWP1-AS1, WWP2, WWTR1, WWTR1-AS1, XAB2, XAF1, XAGE3, XBP1, XDH, XG, XIAP, XIAPP3, XIRP1, XIRP2, XKR4, XKR4-AS1, XKR5, XKR6, XKR8, XKR9, XKRX, XNDC1N, XPA, XPC, XPNPEP1,
XPNPEP2, XPNPEP3, XPO1, XPO4, XPO5, XPO6, XPO7, XPOT, XPOTP1, XPR1, XRCC1, XRCC2, XRCC3, XRCC4, XRCC5, XRCC6, XRN1, XRN2, XRRA1, XTBD1, XXYLT1, XXYLT1-AS1, XXYLT1-AS2, XYLB, XYLT1,
XYLT2, YAE1, YAE1-DT, YAF2, YAP1, YAP1-DT, YAP1P1, YAP1P3, YARS1, YBEY, YBX1, YBX1P4, YBX1P7, YBX2, YBX3, YDJC, YEATS2, YEATS4, YES1, YIF1A, YIF1B, YIPF1, YIPF2, YIPF3, YIPF4,
YIPF5, YIPF6, YIPF7, YJEFN3, YJU2, YJU2B, YKT6, YLPM1, YME1L1, YME1L1P2, YOD1, YPEL1, YPEL2, YPEL3, YPEL3-DT, YPEL5, YPEL5P2, YRDC, YTHDC1, YTHDC2, YTHDF1, YTHDF2, YTHDF3, YWHAB, YWHAE,
YWHAG, YWHAH, YWHAH-AS1, YWHAQ, YWHAZ, YY1, YY1AP1, Y_RNA, Z82196.1, Z82214.1, Z82244.2, Z82249.1, Z83851.1, Z85994.1, Z92544.2, Z93241.1, Z93930.2, Z94721.1, Z95114.1, Z95114.4, Z97192.1, Z97198.1, Z97200.1, Z97205.1, Z97653.1,
Z98749.1, Z98884.1, Z98884.2, Z98885.3, Z99289.2, Z99572.1, Z99716.1, Z99774.1, Z99943.1, ZACN, ZAP70, ZAR1, ZAR1L, ZBBX, ZBED1, ZBED11, ZBED2, ZBED3, ZBED3-AS1, ZBED4, ZBED5, ZBED5-AS1, ZBED6, ZBED8L, ZBP1,
ZBTB1, ZBTB10, ZBTB11, ZBTB11-AS1, ZBTB12, ZBTB14, ZBTB16, ZBTB17, ZBTB18, ZBTB2, ZBTB20, ZBTB20-AS1, ZBTB20-AS4, ZBTB20-AS5, ZBTB22, ZBTB24, ZBTB25, ZBTB26, ZBTB3, ZBTB32, ZBTB33, ZBTB34, ZBTB35, ZBTB37, ZBTB38,
ZBTB39, ZBTB4, ZBTB40, ZBTB41, ZBTB42, ZBTB43, ZBTB44, ZBTB44-DT, ZBTB45, ZBTB46, ZBTB47, ZBTB48, ZBTB49, ZBTB5, ZBTB6, ZBTB7A, ZBTB7B, ZBTB7C, ZBTB8A, ZBTB8B, ZBTB9, ZC2HC1A, ZC2HC1C, ZC3H10, ZC3H11A,
ZC3H12A, ZC3H12B, ZC3H12C, ZC3H12D, ZC3H13, ZC3H14, ZC3H15, ZC3H18, ZC3H3, ZC3H4, ZC3H6, ZC3H7A, ZC3H7B, ZC3H8, ZC3HAV1, ZC3HAV1L, ZC4H2, ZCCHC13, ZCCHC14, ZCCHC17, ZCCHC2, ZCCHC24, ZCCHC3, ZCCHC4, ZCCHC7,
ZCCHC8, ZCCHC9, ZCRB1, ZCWPW1, ZCWPW2, ZDHHC1, ZDHHC11, ZDHHC11B, ZDHHC13, ZDHHC14, ZDHHC15, ZDHHC16, ZDHHC17, ZDHHC18, ZDHHC19, ZDHHC1P1, ZDHHC2, ZDHHC20, ZDHHC20P2, ZDHHC21, ZDHHC22, ZDHHC23, ZDHHC24, ZDHHC3, ZDHHC4,
ZDHHC4P1, ZDHHC5, ZDHHC6, ZDHHC7, ZDHHC8, ZDHHC8BP, ZDHHC9, ZEB1, ZEB1-AS1, ZEB2, ZEB2-AS1, ZEB2P1, ZER1, ZFAND1, ZFAND2A, ZFAND2A-DT, ZFAND2B, ZFAND3, ZFAND3-DT, ZFAND4, ZFAND5, ZFAND6, ZFAS1, ZFAT, ZFC3H1,
ZFHX2, ZFHX3, ZFHX3-AS1, ZFHX4, ZFP1, ZFP14, ZFP2, ZFP28, ZFP28-DT, ZFP3, ZFP3-DT, ZFP30, ZFP36, ZFP36L1, ZFP36L2, ZFP37, ZFP41, ZFP42, ZFP62, ZFP64, ZFP69, ZFP69B, ZFP82, ZFP90, ZFP91,
ZFPL1, ZFPM1, ZFPM1-AS1, ZFPM2, ZFR, ZFR2, ZFTA, ZFTRAF1, ZFX, ZFX-AS1, ZFY, ZFYVE1, ZFYVE16, ZFYVE19, ZFYVE21, ZFYVE26, ZFYVE27, ZFYVE28, ZFYVE9, ZG16B, ZGPAT, ZGRF1, ZHX1, ZHX1-C8orf76, ZHX2,
ZHX3, ZIC1, ZIC2, ZIC3, ZIC4, ZIK1, ZIM2, ZIM2-AS1, ZIM3, ZKSCAN1, ZKSCAN2, ZKSCAN2-DT, ZKSCAN3, ZKSCAN4, ZKSCAN5, ZKSCAN7, ZKSCAN7P1, ZKSCAN8, ZKSCAN8P2, ZMAT2, ZMAT3, ZMAT5, ZMIZ1, ZMIZ1-AS1, ZMIZ2,
ZMPSTE24, ZMYM1, ZMYM2, ZMYM3, ZMYM4, ZMYM4-AS1, ZMYM5, ZMYM6, ZMYND10, ZMYND11, ZMYND12, ZMYND15, ZMYND19, ZMYND8, ZNF10, ZNF100, ZNF101, ZNF101P2, ZNF106, ZNF107, ZNF114, ZNF12, ZNF121, ZNF132, ZNF133,
ZNF134, ZNF135, ZNF136, ZNF14, ZNF140, ZNF141, ZNF142, ZNF143, ZNF143-AS1, ZNF146, ZNF148, ZNF16, ZNF160, ZNF165, ZNF174, ZNF175, ZNF177, ZNF18, ZNF180, ZNF181, ZNF182, ZNF184, ZNF185, ZNF189, ZNF19,
ZNF195, ZNF2, ZNF20, ZNF200, ZNF202, ZNF207, ZNF211, ZNF212, ZNF213, ZNF213-AS1, ZNF214, ZNF215, ZNF217, ZNF219, ZNF22-AS1, ZNF221, ZNF224, ZNF227, ZNF229, ZNF23, ZNF230, ZNF230-DT, ZNF232, ZNF232-AS1, ZNF233,
ZNF234, ZNF235, ZNF236, ZNF236-DT, ZNF239, ZNF24, ZNF248, ZNF25, ZNF25-DT, ZNF250, ZNF251, ZNF252P, ZNF252P-AS1, ZNF254, ZNF256, ZNF26, ZNF260, ZNF263, ZNF264, ZNF266, ZNF267, ZNF271P, ZNF273, ZNF274, ZNF276,
ZNF276-AS1, ZNF277, ZNF28, ZNF280B, ZNF280D, ZNF281, ZNF282, ZNF283, ZNF285, ZNF286A, ZNF287, ZNF292, ZNF296, ZNF3, ZNF30, ZNF300, ZNF300P1, ZNF302, ZNF304, ZNF316, ZNF317P1, ZNF318, ZNF319, ZNF32, ZNF320,
ZNF321P, ZNF322, ZNF324, ZNF324B, ZNF326, ZNF329, ZNF331, ZNF333, ZNF334, ZNF335, ZNF337, ZNF337-AS1, ZNF33B, ZNF34, ZNF341, ZNF341-AS1, ZNF343, ZNF345, ZNF346, ZNF35, ZNF354A, ZNF354B, ZNF354C, ZNF358, ZNF362,
ZNF365, ZNF366, ZNF367, ZNF37A, ZNF37BP, ZNF382, ZNF383, ZNF384, ZNF385A, ZNF385B, ZNF385C, ZNF385D, ZNF385D-AS2, ZNF391, ZNF394, ZNF395, ZNF396, ZNF397, ZNF398, ZNF407, ZNF407-AS1, ZNF408, ZNF410, ZNF414, ZNF415,
ZNF418, ZNF419, ZNF420, ZNF423, ZNF425, ZNF426, ZNF426-DT, ZNF428, ZNF429, ZNF432, ZNF433, ZNF433-AS1, ZNF436, ZNF436-AS1, ZNF438, ZNF439, ZNF44, ZNF440, ZNF441, ZNF442, ZNF443, ZNF444, ZNF445, ZNF446, ZNF45,
ZNF451, ZNF454, ZNF460, ZNF460-AS1, ZNF461, ZNF462, ZNF467, ZNF468, ZNF469, ZNF470, ZNF470-DT, ZNF471, ZNF473, ZNF473-AS1, ZNF473CR, ZNF474, ZNF475, ZNF48, ZNF480, ZNF483, ZNF484, ZNF485, ZNF486, ZNF487, ZNF488,
ZNF490, ZNF491, ZNF493, ZNF496, ZNF497, ZNF500, ZNF501, ZNF503, ZNF503-AS1, ZNF503-AS2, ZNF506, ZNF507, ZNF510, ZNF511, ZNF511-PRAP1, ZNF512B, ZNF513, ZNF514, ZNF516, ZNF516-AS1, ZNF516-DT, ZNF517, ZNF518A, ZNF518B, ZNF519,
ZNF521, ZNF524, ZNF525, ZNF526, ZNF527, ZNF528, ZNF528-AS1, ZNF529, ZNF529-AS1, ZNF530, ZNF532, ZNF536, ZNF540, ZNF541, ZNF542P, ZNF543, ZNF544, ZNF546, ZNF547, ZNF548, ZNF549, ZNF550, ZNF551, ZNF552, ZNF554,
ZNF555, ZNF556, ZNF557, ZNF558, ZNF559, ZNF559-ZNF177, ZNF561, ZNF561-AS1, ZNF562, ZNF563, ZNF564, ZNF565, ZNF566, ZNF566-AS1, ZNF567, ZNF568, ZNF569, ZNF56P, ZNF57, ZNF570, ZNF571, ZNF571-AS1, ZNF572, ZNF575, ZNF576,
ZNF577, ZNF578, ZNF579, ZNF580, ZNF581, ZNF582, ZNF582-DT, ZNF583, ZNF584, ZNF585A, ZNF585B, ZNF586, ZNF587, ZNF587B, ZNF589, ZNF592, ZNF593, ZNF593OS, ZNF594, ZNF594-DT, ZNF598, ZNF600, ZNF605, ZNF606, ZNF606-AS1,
ZNF607, ZNF609, ZNF610, ZNF611, ZNF613, ZNF614, ZNF615, ZNF616, ZNF618, ZNF619, ZNF621, ZNF622, ZNF623, ZNF624, ZNF625, ZNF627, ZNF628, ZNF629, ZNF630, ZNF638, ZNF639, ZNF641, ZNF644, ZNF646, ZNF649-AS1,
ZNF652, ZNF652-AS1, ZNF653, ZNF654, ZNF655, ZNF658, ZNF664, ZNF665, ZNF667, ZNF667-AS1, ZNF668, ZNF669, ZNF670, ZNF670-ZNF695, ZNF671, ZNF672, ZNF675, ZNF676, ZNF677, ZNF680, ZNF682, ZNF683, ZNF684, ZNF687, ZNF687-AS1,
ZNF688, ZNF689, ZNF69, ZNF691, ZNF691-DT, ZNF692, ZNF692-DT, ZNF696, ZNF697, ZNF699, ZNF7, ZNF70, ZNF701, ZNF702P, ZNF703, ZNF704, ZNF705A, ZNF706, ZNF708, ZNF71, ZNF710, ZNF710-AS1, ZNF713, ZNF714, ZNF717,
ZNF718, ZNF721, ZNF728, ZNF729, ZNF730, ZNF732, ZNF736, ZNF74, ZNF740, ZNF746, ZNF747, ZNF747-DT, ZNF749, ZNF750, ZNF75A, ZNF76, ZNF761, ZNF763, ZNF764, ZNF765, ZNF766, ZNF767P, ZNF768, ZNF77, ZNF770,
ZNF771, ZNF772, ZNF773, ZNF774, ZNF775, ZNF777, ZNF778, ZNF778-DT, ZNF780A, ZNF780B, ZNF781, ZNF782, ZNF783, ZNF784, ZNF785, ZNF786, ZNF787, ZNF789, ZNF790, ZNF790-AS1, ZNF791, ZNF792, ZNF793, ZNF793-AS1, ZNF799,
ZNF8, ZNF8-DT, ZNF8-ERVK3-1, ZNF800, ZNF804A, ZNF804B, ZNF805, ZNF808, ZNF813, ZNF814, ZNF816, ZNF816-ZNF321P, ZNF818P, ZNF821, ZNF823, ZNF826P, ZNF827, ZNF829, ZNF83, ZNF830, ZNF833P, ZNF835, ZNF836, ZNF837, ZNF839,
ZNF84, ZNF84-DT, ZNF841, ZNF843, ZNF844, ZNF845, ZNF85, ZNF850-DT, ZNF852, ZNF853, ZNF860, ZNF862, ZNF865, ZNF875, ZNF879, ZNF880, ZNF888, ZNF890P, ZNF891, ZNF892, ZNF90, ZNF91, ZNF92, ZNF93, ZNF98,
ZNF99, ZNFX1, ZNG1B, ZNG1E, ZNHIT1, ZNHIT2, ZNHIT3, ZNHIT6, ZNRD2, ZNRF1, ZNRF2, ZNRF3, ZNRF3-AS1, ZP1, ZP2, ZP3, ZPBP, ZPBP2, ZPLD2P, ZPR1, ZRANB1, ZRANB2, ZRANB2-DT, ZRANB3, ZRSR2,
ZSCAN1, ZSCAN10, ZSCAN12, ZSCAN16, ZSCAN16-AS1, ZSCAN18, ZSCAN2, ZSCAN20, ZSCAN21, ZSCAN22, ZSCAN25, ZSCAN26, ZSCAN29, ZSCAN30, ZSCAN31, ZSCAN32, ZSCAN5A, ZSCAN5A-AS1, ZSCAN9, ZSWIM2, ZSWIM3, ZSWIM4, ZSWIM7, ZSWIM8, ZSWIM9
